Organism: Mus musculus
Source: MSigDB 2026.2.Mm, GO biological process

Members (455):
Abca1 Abca3 Abhd17a Abhd8 Abitram Abl1 Actr3 Adcy7 Add1 Add2 Add3 Ahr Aida Ajuba Akain1 Akap9 Alox15 Ambra1 Ankra2 Ankrd27 Ankrd53 Apc Apoe Arf6 Arfgef1
Arhgap18 Arhgap28 Arhgap35 Arhgap40 Arhgef2 Arhgef5 Arhgef7 Arl2 Arpc2 Arpc5 Arpc5l Asap1 Atat1 Atm Atr Avil Bag4 Baiap2 Baiap2l1 Baiap2l2 Bak1 Bax Bbc3 Bbs10 Bbs4
Bcl2l11 Bid Bik Bin1 Birc2 Bmf Brcc3 Brcc3dc Brk1 Brsk1 Btk Caly Camsap1 Camsap2 Camsap3 Cand1 Capg Capn1 Capza1 Capza1b Capza2 Capza3 Capzb Carmil1 Carmil2
Casp1 Casp4 Casr Cav1 Cav3 Cck Ccl11 Ccl21a Ccl21b Ccl24 Ccl26 Cd24a Cd36 Cdc42 Cdc42ep1 Cdc42ep2 Cdc42ep3 Cdc42ep4 Cdc42ep5 Cdh17 Cdh5 Cdk5rap2 Cdkn1b Cfl1 Ckap5
Clasp2 Cldn7 Clec2i Clec7a Clip1 Clip3 Clu Coro1a Cotl1 Cptp Cracd Crbn Creb1 Cryab Csf2 Csf3 Csnk1a1 Ctnnbip1 Cttn Cxcl13 Cyfip1 Cyfip2 Cyria Cyrib Daam2
Dab2ip Dact1 Dbn1 Dbnl Dctn1 Ddx3x Dhx33 Dkk1 Dlg1 Dnajc15 Dnajc6 Drg1 Dut Dyrk1a Eif2ak2 Eif4ebp1 Eif4g1 Eln Eml2 Ep300 Epn1 Eps8 Esam Evl Fam120a
Farp2 Fas Fblim1 Fbxl2 Fchsd1 Fchsd2 Fer Fermt1 Fermt2 Fes Fhod3 Fkbp4 Flii Fmn1 Fnip1 Fnip2 Foxc2 Fscn1 Gak Gba1 Gba2 Gbp2 Gbp5 Gda Git1
Gm14137 Gnas Gnl3l Grb2 Gsk3b Gsn Hax1 Hcfc1 Hck Hcls1 Hdac6 Hes1 Hip1r Hjurp Hmgb1 Hrg Hrk Hsf1 Hsp90aa1 Hspa1a Hspa1b Hspa5 Hspa8 Ica1 Icam1
Ice1 Ifi207 Ifng Igtp Ikbke Ikzf1 Il5 Inpp5j Insm1 Irgm1 Irgm2 Isg15 Isl1 Jam3 Jmjd6 Kank1 Kank2 Kank3 Kank4 Kcnk13 Kcnk6 Kif14 Kif21a Kif9 Kirrel1
Lamp2 Lats1 Lats2 Lcat Lcmt1 Lcp1 Lefty1 Lgals3 Lmo4 Lmod1 Lmod2 Lmod3 Lrrk2 Map1b Map2 Map3k1 Map3k7 Mapk8 Mapk9 Mapre1 Mapre3 Mapt Marchf5 Mark4 Mavs
Mecp2 Med25 Mefv Met Mkks Mlst8 Mmp1b Mmp3 Mpp7 Mrtfa Msn Mtor Mtpn Myadm Myd88 Myo1c Napa Napb Nav3 Ncam1 Nck1 Nck2 Nckap1 Nckap1l Ncln
Nek7 Nek9 Nlrc3 Nlrp3 Nme7 Nol3 Nop53 Nphs1 Nr1h2 Nrg1 Numa1 Ogt Oprd1 Or6a2 Osbpl2 P2rx7 P2ry12 Pak1 Pak3 Palld Park7 Pcsk5 Pde4dip Pecam1 Pex5
Pfn1 Pfn2 Pfn3 Pfn5 Piezo1 Pik3r2 Pink1 Plcg2 Plek Plekhg2 Ppp1r9a Ppp2ca Ppp2cb Ppp2r5b Prex1 Prkcd Prkce Prkcz Prkd1 Prrt2 Prune1 Psen2 Psmc6 Psrc1 Ptger4
Ptk2b Ptpn11 Ptpn22 Pycard Rab3a Rab3gap1 Rac1 Rack1 Raf1 Ralb Rap1b Rasa1 Rasip1 Rdx Rhoa Rhoc Rictor Rims1 Riok3 Rnf4 Rpl13a Rps3 Scin Selp Senp6
Septin8 Sgk1 Sh3glb1 Sirt2 Ska1 Skap1 Slain1 Slain2 Slc39a12 Slf1 Slf2 Slit2 Snap91 Snca Snx9 Sorl1 Sost Sox9 Spidr Src Ssh1 Ssh2 Ssh3 Stmn1 Stmn2
Stmp1 Stub1 Stx1a Stx1b Stxbp1 Stxbp5 Stxbp6 Sub1 Sumo1 Svil Svip Syk Syngr3 Syp Syt11 Tal1 Tbcd Terf1 Tfip11 Tfrc Tgfb1 Thra Ticam1 Tirap Tlr2
Tlr4 Tlr6 Tlr9 Tmc8 Tmod1 Tmod2 Tmod3 Tmod4 Tmsb15b2 Tmsb4x Tnf Tnfsf18 Togaram1 Tpm1 Tppp Tppp2 Tppp3 Trabd2b Traf2 Traf3ip1 Trappc12 Trem2 Trhr Trim11 Trim30a
Trim31 Trim65 Trim9 Trp53 Ttbk1 Tubb4a Twf1 Twf2 Ublcp1 Ulk1 Ulk4 Unc13a Unc13b Usp50 Vasp Vcp Vdac2 Vegfa Vil1 Vill Vps35 Wars1 Washc1 Wnt10b Xaf1
Zdhhc1 Zdhhc12 Zdhhc5 Zfp827 Znfx1

Gene list: GOBP_REGULATION_OF_PROTEIN_CONTAINING_COMPLEX_ASSEMBLY
regulation of protein-containing complex assembly
Exact source: GO:0043254
